mannosyltransferase activity
Gallus gallus, Gene Ontology annotations

Catalysis of the transfer of a mannosyl group to an acceptor molecule, typically another carbohydrate or a lipid.

Identifier: GO:0000030
Parent terms: is a hexosyltransferase activity
Child terms with annotated genes: alpha-1,6-mannosyltransferase activity (3); alpha-1,2-mannosyltransferase activity (4); alpha-1,3-mannosyltransferase activity (1); dolichyl-phosphate-mannose-protein mannosyltransferase activity (7); GPI mannosyltransferase activity (4); dolichyl-phosphate beta-D-mannosyltransferase activity (1); tRNA-queuosine(34) beta-mannosyltransferase activity (1); beta-1,4-mannosyltransferase activity (1); alpha-1,4-mannosyltransferase activity (1); GlcNAc(2)-PP-Dol mannosyltransferase activity (5)
Aspect: molecular function
Evidence codes: IBA biological aspect of ancestor; IEA electronic annotation

Genes annotated directly (6):
- ALG1 (ALG1, chitobiosyldiphosphodolichol beta-mannosyltransferase): enables, IEA; IBA
- DPY19L1 (dpy-19 like 1): enables, IBA; IEA
- DPY19L3 (dpy-19 like 3 (C. elegans)): enables, IBA; IEA
- PIGZ (phosphatidylinositol glycan anchor biosynthesis class Z): enables, IEA
- POMT1 (protein O-mannosyltransferase 1): enables, IEA
- POMT2 (protein O-mannosyltransferase 2): enables, IEA

Genes annotated directly: enables, IBA (4):
- TMTC1 (transmembrane and tetratricopeptide repeat containing 1)
- TMTC4 (transmembrane and tetratricopeptide repeat containing 4)
- DPY19L4 (dpy-19 like 4 (C. elegans))
- PIGM (phosphatidylinositol glycan anchor biosynthesis class M)

Further genes annotated to more specific terms (11):
- PIGB (phosphatidylinositol glycan anchor biosynthesis class B)
- TMTC2 (transmembrane and tetratricopeptide repeat containing 2)
- ALG2 (ALG2, alpha-1,3/1,6-mannosyltransferase)
- ALG11 (ALG11, alpha-1,2-mannosyltransferase)
- GTDC1 (glycosyltransferase like domain containing 1)
- DPM1 (dolichyl-phosphate mannosyltransferase subunit 1, catalytic)
- TMEM260 (transmembrane protein 260)
- ALG9 (ALG9, alpha-1,2-mannosyltransferase)
- PIGV (phosphatidylinositol glycan anchor biosynthesis class V)
- TMTC3 (transmembrane and tetratricopeptide repeat containing 3)
- ALG12 (ALG12, alpha-1,6-mannosyltransferase)
